IRF2
Homo sapiens, Harmonizome dataset JASPAR Predicted Transcription Factor Targets

interferon regulatory factor 2. IRF2 encodes interferon regulatory factor 2, a member of the interferon regulatory transcription factor (IRF) family. IRF2 competitively inhibits the IRF1-mediated transcriptional activation of interferons alpha and beta, and presumably other genes that employ IRF1 for transcription activation. However, IRF2 also functions as a transcriptional activator of histone H4. [provided by RefSeq, Jul 2008] (NCBI Entrez Gene Database, 3660)

Link: http://www.ncbi.nlm.nih.gov/gene/3660
Set type: transcription factor
Association: target gene-transcription factor associations predicted using known transcription factor binding site motifs
Measurement: association by computational motif search

Genes (1405):
ZNF239, PRMT7, YIF1B, MRPL15, BLVRA, PRDX3, GRB10, MBNL3, LRP1B, NANOS2, RBM12B, GLRX, SMARCAL1, SLC25A17, DDX39B, TMEM71, OSER1, FAM3D, PDK3, KIFAP3, RNF10, H2AC8, ETF1, VPS26A, ASIP,
CDK16, EIF3C, PTAR1, SPOCD1, CAPN12, TRIM63, GAS2, FCAR, TRHR, CNBD2, MTARC1, NAPA, PRR20E, KIF13A, EPC1, SLC25A26, XKR6, CIBAR1, CES5A, SLC11A2, ADPRH, PYGM, RANBP6, GNE, SH2D4B,
IRAK4, ITK, OR52B4, TMEM235, GCLC, MYL4, COPS8, ARHGAP19, HDGFL2, RNF217, RGS4, REG3G, PTK2, C2, LGR4, MTCH2, SAMHD1, LRRC39, NFAT5, IRF4, PTGDR, PIAS2, BTBD8, FOXN1, OR52K1,
DHX8, EHMT2, RGPD2, CLEC4M, FDCSP, KLF1, KLHL2, SERPINB2, RSPO4, POLL, CLIC2, SEC23B, GLRA4, HRH1, KDM5C, TAF1A, ZNF276, SERPINB7, CDY2B, ARSL, ODAD4, VAMP4, ATXN3L, EQTN, DMD,
CAPN8, H2AB1, TEKT5, PGLYRP1, GPX6, GCG, KIF18A, DOHH, CRELD2, CWF19L1, TEKT1, DEDD, GPM6A, SLC4A10, RGS1, ZNF683, AGAP2, ESPL1, SLC1A1, PLAAT1, PPP1R8, UTP3, ENAM, ORC1, SGSM1,
KCTD20, PLD5, DYNC2LI1, CUL2, SLF1, DNAJC16, PIK3CA, UBALD2, MS4A12, PCOTH, CSF3R, ZNF45, MRPS12, ANOS1, ZDHHC16, PRR20D, OCM, MTHFD2L, DSG4, SLC30A6, PHLDB2, NIPAL2, SPATA21, SPSB1, FOXR1,
CHMP3, CIDEC, ARID3B, CCL22, PRAMEF12, PTPRM, LOC100505478, PCSK5, CDY1, SOX5, ENTR1, ARHGEF7, MTMR9, MS4A7, HAO2, SH2D3C, GPBP1, TICAM2, SCOC, CHADL, NSF, KLHL31, MON1A, COMT, NME7,
SPAG11A, ASB14, ZNF566, LSM2, LNP1, TMX4, LY9, GPR61, TMEM248, CCDC88B, MAVS, SRPK1, BPGM, SBF2, PDCL2, MARK1, NEIL1, CPEB1, TOR1AIP2, USP44, TOMM7, CHIA, SERTAD2, PLAAT4, PIK3R1,
CD244, BEX2, SLC4A5, UBTD2, ZIM3, TRAK1, PCDHGC3, DIAPH3, TCF19, DNA2, TAF4B, TMEM183A, MICAL1, CDY2A, CCDC102B, TRIM22, GYS2, LALBA, RAD51AP2, EPM2AIP1, H3C4, S100Z, SNPH, DNM3, INSL3,
ZNF560, NNT, TLN1, SFT2D3, ELAVL4, GTF3C5, HLA-E, RNF183, MCFD2, SPACA5B, ATP5F1D, SLC35G6, CADPS, DMAC2, ZPBP, CD53, DYRK4, ZSCAN2, HLA-C, AK8, GATC, ENO1, PLS1, ERO1A, ZNF396,
POLE2, PLIN3, ECD, SNX8, LRRC8B, NME1, SLC5A11, HDAC2, ZFP57, SLC35A2, REN, SNRNP35, EXOC1, PLEKHA5, DYNAP, C19orf18, GLRB, RIMS1, IKZF3, TUBA8, KRR1, SH3BP5, ELAPOR2, GDPGP1, ABCG1,
RFLNB, XTBD1, PGLYRP3, TM4SF5, SPACA4, LRRCC1, GHDC, SLC16A13, DDX10, OTUD5, C19orf33, ENOX2, TTK, SMARCD2, BFSP1, TEAD1, STEEP1, SACK1D, MYO1B, EHF, MCTS1, PIAS1, KCP, KRT20, WDR36,
ABCD2, TGM3, URGCP, C1orf94, CCNJ, HNRNPR, ALYREF, RABL3, SMC6, SCG3, LRRC4C, PDLIM4, SH2D5, GPR82, ZNF692, TEX9, CDY1B, ARPP21, CEP295, KYNU, ITGAM, IER5, CLRN2, AQP3, BPNT2,
ZSCAN9, SRF, C20orf203, STX12, NKRF, DLGAP1, SIRT4, DCAF1, TOP1, SLC1A6, LETM2, ABCC1, FBXL20, RAB7A, DMWD, RNASEH2B, STXBP4, TNKS2, CCT6A, TLE2, MTTP, PPP2CB, FSCN2, EMC4, NEK4,
MTRES1, LENG9, PRR20B, RRAS2, BCL2L2-PABPN1, CCDC124, RNF39, SNX29, OCIAD2, TMEM144, VCPIP1, RNF103-CHMP3, AHCYL2, SLC4A4, SLC39A8, ABCA10, CEP44, UCK2, RCBTB1, LRRC7, DLG3, DYNLT3, PIGR, TAP1, DDR1,
MIR3687-1, PRCC, SAV1, UNC93B1, CLPX, CEACAM21, PPIP5K1, NOX1, UXT, ACAP2, NR0B2, CENPQ, CASS4, TMEM151A, POP1, FNTB, OR2W5, LYSMD1, KCTD10, PDE11A, MYO10, AOX1, NLRP2, STAB2, SUSD1,
ECRG4, CSTPP1, PKD2, ZNF648, ARMCX6, MMP1, KLHL13, AKAP5, ANKRD24, PRAMEF1, PEX2, FAM81B, CFAP47, PTCHD4, CHKB, PNRC1, ATP10B, ADH6, DNAL4, PCED1B, PSMA3, HABP2, EPS15, VEPH1, RTCB,
DOCK8, STK38, RPL3L, RRAGB, ARHGAP8, S1PR5, ZNF641, SNX21, SLC19A4P, LINC00685, PHF5A, CD1B, ATP5F1A, KCTD6, FAM177B, MIR3648-1, RAPH1, VCPKMT, C3orf22, ZFP1, NME9, RSPH9, RUNX1, VHL, KRTAP2-1,
SERP1, NLRP4, NME1-NME2, APBB2, MITF, NCR3LG1, NUDCD2, STRAP, IRF8, PIK3C2B, PDSS1, PVRIG, REXO1L2P, GSDMD, NOP53, ALPK1, BIRC5, TRIM27, CCSER2, SUMF1, EIF3CL, CCDC6, RPE, GSPT2, RBM18,
KLK10, NQO1, PTP4A2, BEX1, FOLR1, DEFB104A, TRIM24, IL7, NOS2, CD93, ZPBP2, ARG1, PHTF1, GALK1, OXTR, ITGAV, TAFA2, VPS54, MSN, TRIM5, ZNF287, SPECC1, ARAF, CCL19, TCAF2,
KIF4B, HOXA3, KRTAP1-1, GRM8, SPOPL, ETFA, NAT1, IL15, SSH1, MGST3, PREB, KCNJ13, PTRH2, MCMDC2, LOC401242, CORT, CD36, AFAP1, CNEP1R1, MRPS10, NDC1, ARHGAP44, ARHGEF19, ACTR8, PPIAL4E,
PPIAL4C, COL8A2, L3MBTL4, ZCCHC3, ELF2, TRPV2, TNNC2, TMEM217, RPTN, FLT3LG, N4BP2L1, SLTM, RAVER2, ATP6V1C1, PRUNE2, TAP2, TNF, C9orf153, YES1, TEC, PDCL, CFAP58, SH3RF2, FCHO1, CAPN6,
BBS5, FCN3, MATCAP2, KRT27, RAP2C, POU5F1, APOBR, NHLH2, FEM1B, PRR19, KRTAP10-1, NBPF14, TRIM7, ZNF707, PPP2R5E, PUM2, CHST7, TMEM14EP, PALLD, HCG26, SEC31A, ABHD17A, ELAVL2, ECT2, MBD3L1,
FUT8, VTCN1, LMBR1L, MECOM, ZNRF1, RTP2, PDE6G, PRM1, STING1, PRPS1, USP33, SPDYE6, GCH1, SMPDL3B, TEX101, GALR1, CTSW, FLOT1, LAGE3, ATXN2L, H2AC16, MYL2, ARHGAP9, TREM1, TRIM42,
ICAM2, SYNE1, COPS6, COLQ, C17orf67, CLTCL1, HRH2, STRA6, PRAM1, MFHAS1, KATNIP, MAJIN, TMSB15A, EDIL3, SLC2A11, BCO2, CLEC1B, NPHS2, MEFV, PHETA1, NBPF4, CATIP, TFDP3, SMAGP, WASF2,
ZNF518A, DEGS1, ATP2C1, FHIP2B, IER3, MILR1, ADGRL4, TMEM183BP, FBXW9, BRIX1, HCLS1, WNT8A, UTP20, SIRPB2, FSCN3, CDK1, GNL1, SCD, ANKIB1, PRRC2A, VAC14, DNASE2, STK40, CUL5, SULT1B1,
MICU2, ATP5MC3, FAM151B, XAGE1B, DHRS2, TGIF1, SMC2, NSMCE1, PRRG1, RPL23, ZNF501, SPMIP10, ALOX5AP, COX15, AKR1C4, OR10W1, DICER1, AKAP8L, MORC3, TNXB, SLC27A2, TMEM215, MAP3K7, GAPT, MBNL1,
SPATA25, HEATR6, RNF138, TMT1B, SLC16A1, ADAM32, JMJD6, TMEM35A, RAB29, ICMT, TBCE, KCNJ9, MT2A, AAAS, LRMDA, EZH1, SLC16A12, PHF20L1, RABGEF1, TCL1A, KATNA1, NPHP1, NDUFAF2, SARS2, DCAF15,
GCDH, PPIL3, SKA3, KCNE5, CRYGD, NR3C1, CLDN8, SLC25A2, AMBP, FCGR1BP, CSMD3, RNF151, SCRN3, SLC39A13, ALAS2, SPATA19, ANGPT1, IQCH, KLHL20, COMMD7, TM4SF20, KLK11, TAFA1, NIF3L1, ZNF285,
GPANK1, GRIA4, KIR3DL3, NUDT1, TIGD7, SLC44A5, FMO3, ZNF2, NCAPD3, SOWAHA, DGLUCY, TNFSF11, ZNF529, COX5A, CHST5, ZBTB26, BNIPL, XRCC5, LRIF1, ABHD6, WDR83OS, TSFM, DENND5B, QDPR, OR7D4,
FAM186A, SIL1, FTO, LILRA4, OR2L2, PACS2, MAP1LC3C, SLC36A4, GCSAML, TMEM18, PLIN5, THOC2, FANCD2, HIKESHI, H6PD, LIMS1, TOPAZ1, ZNF384, TCN2, JCAD, CFAP69, ISY1, ARHGEF15, COPA, ZDHHC6,
ZC3H14, IDE, SLC28A3, PLEC, RAB42, ADGRF4, UBIAD1, HAUS1, TESK2, XAB2, TMEM156, MED31, PROSER2, TAFA4, CASKIN2, GPHRB, SLC7A13, IPO9, ANKHD1, FGB, ELOVL2, LAMB3, PITPNB, KCNJ14, PAAF1,
MFAP4, HSD17B13, DPF1, CXCL11, C14orf39, RNF133, SCRT2, ZMYND11, ZNF493, MRPL35, ZNF594, PRSS50, PCGF6, CENPM, PMEPA1, SPDYE4, NPM1, MIDEAS, NSRP1, WDR3, GATM, HYAL1, UGT3A1, BBS2, NLRP14,
KCNG4, TMEM38B, CASP9, SKIC8, RPS2, MIER3, RPH3A, IFIT5, TREML2, GTPBP6, TRIM31, PRPH2, GZMB, YIPF5, ADH7, STOM, SMIM43, BRMS1L, ENTPD1, MSS51, ZBTB40, TTC24, LY6G6C, RPN1, TYW2,
IL4R, KRT81, NDUFB8, RPS18, UNC13B, UTP25, P2RY8, XRN1, NAT16, IARS2, GCSAM, PHF21A, RGPD3, DCX, UFSP2, LINC02872, SLITRK6, SUMO3, COQ7, LPO, C22orf23, ZNF207, TM2D1, TMEM260, AK4,
SP1, SLC25A25, TTPAL, KLF9, TRIM26, OR52D1, PSD3, LPAR6, SNX5, MYBPC1, MCM10, CASP10, NMRAL1, MRTO4, IL1RN, TIMMDC1, ETV1, ARAP2, P2RX7, SPINK7, ZNF37A, PBRM1, ZNF484, EPPIN, GRIA1,
SHPRH, GSKIP, CLHC1, TECRL, PSMB2, TRPC3, MLKL, VPS11, GJB7, PRTG, HMOX2, ZSCAN23, HCP5, MAP2, CNOT2, NT5C3A, ACP6, SVBP, PDAP1, CD109, EPYC, REM1, FBXO34, TPM1, FBXW8,
PDE9A, EPPIN-WFDC6, PCDHB7, SMR3B, MED30, POLR1H, GLMP, WFDC10B, CCDC146, MYH14, NOL6, CDC42EP4, NRSN2, NEIL3, MIB2, PSMA2, PACRG, CD86, CNDP2, KIR2DL4, RMND1, PNLDC1, EPS8L1, DET1, DHX15,
DNM1L, STK3, ABRAXAS2, ARHGAP30, ANXA3, DUSP26, LYPD6, SPAG11B, SLC30A8, PSMA4, AOPEP, GEMIN7, PRR20C, REXO1L1P, PEX6, AP1B1, HDC, CKS2, COPS7A, IVL, LYAR, RPS6KB2, OR9Q2, LAMA1, ZSCAN10,
HHIP, MARCO, TRIL, NEU1, PLCG2, PRAMEF14, TOM1, TXNRD3, PLEKHG5, PIKFYVE, CUTC, GABRR2, VKORC1L1, NRG1, LRTM3, ATP1A4, METTL13, MANEAL, SGK3, GGCX, CLLU1-AS1, C3, RAB10, UBA5, HNMT,
RAPGEF1, SFPQ, RANGRF, TCAF1, SREBF2, SYCP1, ANKEF1, ZIC5, RALGAPB, ATF2, SMPX, BIVM-ERCC5, SLC39A14, PPM1E, UTP23, AP2M1, CYS1, NDUFA9, NARS1, CPB2, FES, VAMP3, TRPV4, PRDM15, LMOD2,
GPR135, MGAT2, ACP3, TBL1Y, SLC13A3, GLI4, ANKUB1, BDH1, RPRD1B, GNA12, GADL1, PAPLN, PILRA, CLINT1, COL19A1, CETN1, CT45A1, RAD51B, LONRF2, RFC5, RASGEF1B, CCZ1, ALKBH2, ESS2, VARS1,
MTMR6, CEACAM19, DHX40, TMEM165, RGS9, ZNF875, RPS19BP1, IL18RAP, FHL5, NUDC, UBE2I, EDNRB, TERB2, TFF1, CCDC74A, PMM1, MAPDA, NAPG, RFXAP, CLN3, RAB9A, ZC2HC1C, KCNA10, PRDM13, MBOAT4,
DNASE2B, ASZ1, ZMPSTE24, GAP43, CCDC74B, IRF2BP2, MECP2, PRKCB, ABCG5, GOLPH3, ING5, IGBP1, LEFTY2, NDUFC2-KCTD14, MUC15, KIF22, CCDC54, KLHDC8A, IRAK1, LRRC8D, KRTAP19-8, CREM, LYZL6, FAM111A, MAST2,
HCN3, RECQL, CRBN, FUT5, NUGGC, PHF14, ADAMTS18, SAMD13, PXN, BOLA1, DRG2, DSN1, PDGFD, RPS8, SMR3A, STXBP5L, SCAMP2, NDUFB1, ZNF257, LOC391322, KLHL33, NDUFB5, MDM2, EFCAB5, PTPRD,
HEXIM1, ACSM2B, EIF3M, DBF4B, SWSAP1, ZFYVE1, ATP6V1G2-DDX39B, SPRR2A, PPP1R12B, ACOT4, LRRC69, RUNX1T1, TRIM14, CPLX2, WASHC2A, C19orf48P, SLC35G5, AMBRA1, KDM5A, EXO5, TERF2, FGD1, CEP152, MAPK8IP3, NR0B1,
BRD2, CENPP, SLCO2B1, XCR1, LSG1, STRC, NPPA, CD52, IFT22, MOV10L1, AKAP13, PPP1R36, YEATS2, PTPRB, PRAMEF8, CNMD, SYDE1, PGBD4, KDM1A, SH3GL3, SYNE2, CYBRD1, TMCO2, SEPHS2, PLAAT5,
COMMD5, SYT3, PARP8, PNRC2, DHRS9, ANAPC5, DNAJC5G, GLUL, NIBAN2, POC5, COQ10B, PEX19, TBC1D12, MRC1, C6, CSNK1E, SLC12A4, PROS1, SLC9A9, PRKAB1, KLK3, ZFPL1, MYO1A, C5orf58, SPAG1,
NDUFC2, CDHR4, NDUFAF5, SF3B6, WDR48, ALDH3B1, TMPRSS11E, WDR33, ACTA2, RBL2, MAP7, CLK1, VSTM4, PLTP, ISY1-RAB43, PDZK1, SLC25A31, FOXO4, UBFD1, NOSIP, UTS2, SCN2A, MAGEB3, TMEM178A, CKAP2,
RMDN2, SYN3, HSD11B1, MRPS7, GLTP, MAPRE2, IFT27, KRT79, NOSTRIN, UTP14A, PRG4, MFSD2A, ITPRIPL1, TLR7, SPEF1, MOCS1, ANKRD28, ELOF1, GUCA1B, EPHA3, CATSPERE, HACD3, ZKSCAN4, ANKHD1-EIF4EBP3, YY2,
CCDC70, DEFB104B, RBM22, AFM, GRP, RNF216, CTNNBL1, RNF113B, DACT3, LIX1, DARS1, CDS2, SPATA2, CXCR5, FOXA1, SNTN, MYH11, MYO1E, C6orf118, DSPP, C7, RPL6, CTSO, ELMO2, SLC38A7,
VPS52, CDA, NBN, RDX, FBXO17, TMEM230, SMIM12, MRPL38, BUB3, KCNMB3, RXFP2, UBE2A, IFT80, COMMD2, TMEM145, THAP4, FASTKD1, STK38L, SERINC2, MROH8, BTN2A2, CREBRF, SLC25A21, PKN3, CSNK2A1,
DCAF6, R3HCC1L, CCDC181, GALNT5, SLITRK2, CUL4A, SLC16A14, MPIG6B, ANKRD29, NEK1, ATP11AUN, INTS9, CCSER1, NCOA3, TSHR, AHR, GBE1, PHF8, TRIM40, EFCAB11, SLC25A14, HADHA, IL31RA, MMP20, APOBEC3B,
FNDC3A, ARHGEF37, DNAJB12, ADH1B, PPM1D, SLC16A9, TNS1, MOB1A, NAT10, NCBP1, TMEM134, RSPO1, SNX17, DPY19L2, PRR20A, BDH2, ZNF821, TPP1, HPR, PCNA, PRRG4, CCDC175, A4GNT, SF3A3, ACRBP,
MINPP1, FDPS, H2AB3, TTF1, CYP21A2, ANKS1B, CIZ1, GIMAP2, GOLGA6L10, KANK4, SPATA31G1, C5orf52, FIRRM, TYR, UBE2G1, SH3GL2, C1orf141, POF1B, PLA2G6, USP6, ZNF219, IL23R, SCGB1D4, SRFBP1, FILIP1,
GYG2, ANKRD33, EDEM2, RPL32, CXCR3, BANK1, NBL1, BLK, BTRC, KCNH5, TUBA3C, KRT38, ITCH, TMEM70, EIF3E, HS3ST2, GPI, BCL2L2, SLC25A3, NOS1, ACO1, TGFB2, PRODH2, ZNF519, SNX10,
CELF1, ATP8B4, KCNK4, PKD2L1, FBXO10
